ZKSCAN2 (zinc finger with KRAB and SCAN domains 2)
Homo sapiens, ChEA3 tissue library, other lower GI

Content: genes co-expressed with the factor in samples of this tissue

Co-expressed genes (299):
HDX BEND3 ZFP90 CYP2U1 ZNF462 ZNF322 TTBK2 CSNK2A1 STX6 OBI1 IFT70A KIAA1549L PIP4P2 ORC3 TAOK1 GPATCH2L RP11-266K4.1 ZNF256 TBCE ZNF883 SMURF2 LL22NC03-80A10.6 CREB1 LHX4 CCSAP
ANKEF1 RP5-1021I20.4 NOL10 GOLM2 DONSON ZRANB1 FBXW11 RNF2 RP11-815J4.6 EIF2AK3 ATP10D ZNF805 GNRHR RIC1 STXBP4 CSNK1A1 RAB40A CEP170 ZNF229 FRMD5 WDR89 ZMYM4 FAM220A ZNF286A SRGAP2
EPB41L5 ARHGAP11B ERCC8 C3orf38 STAM ERMAP HDAC9 ASXL3 ALG10 TSC22D2 TANC2 EHBP1 RP11-1023L17.1 SEC22B MRPS31P4 USP30 NBPF3 SLC30A5 IFT70B USP31 SMAD1 ARK2N GPR63 ALG1L2 MCMDC2
DDIT4L GRPEL2 B4GALT6 RAB11FIP2 ZNF518A ARHGAP42 ANKRD20A19P FOXC1 BEND3P1 ZNF512 SMG1P6 NARS2 ZSCAN20 LRRC37A16P CC2D2B THUMPD3 SSPN TMC3 TUBGCP3 ZNF304 NANP XX-CR54.1 CTD-2331H12.8 LRRC37A17P ZNF416
CECR7 OR2C3 AC093616.4 CASP8AP2 CTD-2083E4.5 SCG3 ANKRD18EP ZNF845 TAF1 ZNF649 ITFG1 CNTN4 APBA1 MYO1H CTC-471F3.5 BMS1P22 ANKRD40 NUTM2D ZNF550 WRN HAPSTR1 ZNF410 HLA-L LRRC37BP1 ZNF761
CSNK1G1 KLRA1P SPTLC1 GPR137B CTD-2116N17.1 SNX18P3 EIF2S3 ZNF571 FAM149B1 ZCCHC7 ZNF23 LRRC7 NAB1 MRPS31P5 AC092835.2 MTND1P11 VDAC1P8 TPTEP1 RCAN3 RP11-504P24.3 COL19A1 NUDT3 RASGRF2 PLGLB1 CDK14
ZC3H12B CTC-459F4.6 TMED7-TICAM2 FBXL13 DHX57 ELOA ACVR2A ZNF614 ZNF718 ZNF28 ZNF140 DUXAP9 BMS1P17 DGKG ZNF717 YLPM1 API5 PARG TTN FAM91A1 NIN PRIM2 LRRC37A6P ANKRD6 MID1
AC011043.1 RPL23AP17 STXBP5 DET1 C21orf91 MOSMO WEE2 KRAS RAB27B YTHDF3 FBXO25 LRRC8C ACBD3 BDNF RAB28P5 KCTD16 DPY19L4 ZNF211 SCAMP1 FBXW8 RPS26P21 OSGEPL1 PALB2 TMEM128 TAC4
ZNF267 NBEA CENPN HSPA12A LRRC8B WASHC5 RP11-335G20.7 SETMAR LRRC37A15P RP11-496H1.1 TPTE2P2 AKT3 CTTNBP2NL C5orf34 TET1 METTL15 NUP133 ROCK1 MOB1A WDR7 CERS6 IGSF5 AC007326.1 SYT16 RFX7
PTPN21 KLHL11 RP11-611O2.3 TAF5L SPIN4 CH17-472G23.4 RBM12B ADCY10P1 COCH TMF1 PFN1P2 PTEN ZNF134 FIRRM NBPF1 RP11-726G1.1 FAM184A RP11-240B13.2 TAS2R12P AC007875.2 RRN3 AC009120.3 TFRC CTD-2311M21.2 CSNK1A1P1
FAR2 SEPTIN14P19 OIP5 MFAP3 CDC42BPA CHM MEF2C ADAM20 BAALC H2BC21 HNRNPA1P59 GPN1 PEX1 SUGT1P3 PSPC1 PDPR ENPP7P10 RPL38P3 FAM90A2P AASDHPPT LINC03124 CH17-64J14.4 APBB2 RPL3L PTPRD
RP1-128O3.5 ADO RUNX2 KLHL5 NAF1 PRICKLE1 PRKG1 UHRF2P1 RP1-152L7.5 RPRD1A IDS HMBOX1 LRIG2 ANKRD18DP ADAT1 MYO5A ZNF699 LMLN QSER1 ZNF101P2 DCP1A RP5-1173I20.1 USP10 PLEKHM3
